# Methionine Adenosyltransferase Deficiency

Organism: Rattus norvegicus
Source: SMPDB, Enrichment Map gene sets
Note: members projected from human orthologs

Genes (12):
Cbs Mat2a Bhmt Mthfr Dnmt1 Chdh Shmt1 Srm Msrb3 Cth Msrb2 Amd1

Identifier: SMP0000221
